Compound: LPA2 Antagonist 1
Species: Homo sapiens
Database: Probes & Drugs

Targets (11):
- SIGMAR1 (sigma receptor chaperone 1): biochemical pActivity 6.02
- TMEM97 (transmembrane protein 97): biochemical pActivity 5.7
- GPR35 (G protein-coupled receptor 35): cellular pActivity 6.22
- LPAR3 (lysophosphatidic acid receptor 3): cellular pActivity 4.41
- LPAR1 (lysophosphatidic acid receptor 1): cellular pActivity 5.01
- ADRB3 (adrenoceptor beta 3): biochemical pActivity 5.05
- LPAR4 (lysophosphatidic acid receptor 4): cellular pActivity 5.2
- OPRK1 (opioid receptor kappa 1): biochemical pActivity 6.31
- DRD3 (dopamine receptor D3): biochemical pActivity 6.24
- LPAR2 (lysophosphatidic acid receptor 2): biochemical pActivity 6.17; cellular pActivity 6.97
- TSPO (translocator protein): biochemical pActivity 6.1
